immunodeficiency 9
Xenopus laevis, Alliance of Genome Resources disease annotations

A T cell deficiency characterized by early onset of recurrent infections due to defective T-cell activation, ectodermal dysplasia, and congenital myopathy that has material basis in homozygous or compound heterozygous mutation in the ORAI1 gene, which encodes a subunit of the plasma membrane calcium channel CRAC, on chromosome 12q24.31.

Identifier: DOID:0111976
Synonyms: CID due to ORAI1 deficiency; combined immunodeficiency due to ORAI1 deficiency; IMD9; immune dysfunction with T-cell inactivation due to calcium entry defect 1
Parent terms: is a autosomal recessive disease; is a T cell deficiency; is a severe combined immunodeficiency
Evidence codes: IEA electronic annotation

Associated genes (2):
- orai2.L (ORAI calcium release-activated calcium modulator 2 L homeolog): implicated via orthology, IEA based on ORAI1 (Hsa)
- orai2.S (ORAI calcium release-activated calcium modulator 2 S homeolog): implicated via orthology, IEA based on ORAI1 (Hsa)
